Organism: Homo sapiens
Source: miEAA, NPInter mature

microRNAs (94):
- hsa-miR-100-3p
- hsa-miR-101-3p
- hsa-miR-103b
- hsa-miR-106a-3p
- hsa-miR-1193
- hsa-miR-1226-3p
- hsa-miR-1237-3p
- hsa-miR-1252-5p
- hsa-miR-127-3p
- hsa-miR-1278
- hsa-miR-1297
- hsa-miR-130a-3p
- hsa-miR-130b-3p
- hsa-miR-1321
- hsa-miR-1323
- hsa-miR-136-3p
- hsa-miR-149-3p
- hsa-miR-150-3p
- hsa-miR-154-3p
- hsa-miR-16-1-3p
- hsa-miR-16-2-3p
- hsa-miR-186-3p
- hsa-miR-192-3p
- hsa-miR-195-3p
- hsa-miR-21-3p
- hsa-miR-214-3p
- hsa-miR-216a-3p
- hsa-miR-224-3p
- hsa-miR-2355-5p
- hsa-miR-26a-2-3p
- hsa-miR-26b-3p
- hsa-miR-27b-3p
- hsa-miR-302a-3p
- hsa-miR-302b-3p
- hsa-miR-302c-3p
- hsa-miR-302d-3p
- hsa-miR-3116
- hsa-miR-3126-3p
- hsa-miR-3143
- hsa-miR-3180-3p
- hsa-miR-3182
- hsa-miR-3184-5p
- hsa-miR-320a-3p
- hsa-miR-320b
- hsa-miR-320c
- hsa-miR-320d
- hsa-miR-323a-3p
- hsa-miR-335-3p
- hsa-miR-346
- hsa-miR-365a-3p
- hsa-miR-373-3p
- hsa-miR-374b-3p
- hsa-miR-376c-3p
- hsa-miR-3908
- hsa-miR-423-3p
- hsa-miR-4282
- hsa-miR-432-3p
- hsa-miR-455-3p
- hsa-miR-486-3p
- hsa-miR-487a-3p
- hsa-miR-489-3p
- hsa-miR-496
- hsa-miR-512-3p
- hsa-miR-513a-3p
- hsa-miR-513c-5p
- hsa-miR-514b-3p
- hsa-miR-515-3p
- hsa-miR-518a-3p
- hsa-miR-520d-3p
- hsa-miR-522-3p
- hsa-miR-524-3p
- hsa-miR-527
- hsa-miR-548a-3p
- hsa-miR-548c-3p
- hsa-miR-548e-3p
- hsa-miR-548f-3p
- hsa-miR-548k
- hsa-miR-548o-3p
- hsa-miR-548x-3p
- hsa-miR-555
- hsa-miR-561-3p
- hsa-miR-590-3p
- hsa-miR-593-3p
- hsa-miR-595
- hsa-miR-603
- hsa-miR-656-3p
- hsa-miR-660-5p
- hsa-miR-761
- hsa-miR-765
- hsa-miR-885-3p
- hsa-miR-888-3p
- hsa-miR-889-3p
- hsa-miR-9-3p
- hsa-miR-944

microRNA set: ADIPOR1
